Organism: Homo sapiens
Source: Gene Ontology annotations
Aspect: biological process
Evidence codes: IDA direct assay; IEA electronic annotation

Genes annotated directly (2):
- POSTN (periostin): involved in, IDA PMID:18450759; IEA
- GAS6 (growth arrest specific 6): involved in, IDA PMID:16359517

GO term: cellular response to vitamin K
Any process that results in a change in state or activity of a cell (in terms of movement, secretion, enzyme production, gene expression, etc.) as a result of a vitamin K stimulus.
Identifier: GO:0071307
Parent terms: is a response to vitamin K; is a cellular response to vitamin; is a cellular response to ketone
